Organism: Homo sapiens
Source: KEA3, STRING.bind library
Content: physical partners from STRING

Interacting proteins (50):
- A1BG-AS1 (A1BG antisense RNA 1)
- CBL (Cbl proto-oncogene)
- CBLB (Cbl proto-oncogene B)
- CBLC (Cbl proto-oncogene C)
- CDC37 (cell division cycle 37, HSP90 cochaperone)
- CDC37L1 (cell division cycle 37 like 1, HSP90 cochaperone)
- CORIN (corin, serine peptidase)
- FRZB (frizzled related protein)
- FZD1 (frizzled class receptor 1)
- FZD10 (frizzled class receptor 10)
- FZD2 (frizzled class receptor 2)
- FZD3 (frizzled class receptor 3)
- FZD4 (frizzled class receptor 4)
- FZD5 (frizzled class receptor 5)
- FZD6 (frizzled class receptor 6)
- FZD7 (frizzled class receptor 7)
- FZD8 (frizzled class receptor 8)
- FZD9 (frizzled class receptor 9)
- GRAP (GRB2 related adaptor protein)
- GRAP2 (GRB2 related adaptor protein 2)
- GRAPL (GRB2 related adaptor protein like)
- GRB2 (growth factor receptor bound protein 2)
- HACE1 (HECT domain and ankyrin repeat containing E3 ubiquitin protein ligase 1)
- LRRK1 (leucine rich repeat kinase 1)
- LRRK2 (leucine rich repeat kinase 2)
- NRG1 (neuregulin 1)
- NRG2 (neuregulin 2)
- PIDD1 (p53-induced death domain protein 1)
- RIPK4 (receptor interacting serine/threonine kinase 4)
- RNASEL (ribonuclease L)
- SFRP1 (secreted frizzled related protein 1)
- SFRP2 (secreted frizzled related protein 2)
- SFRP4 (secreted frizzled related protein 4)
- SFRP5 (secreted frizzled related protein 5)
- SHC1 (SHC adaptor protein 1)
- SHC2 (SHC adaptor protein 2)
- SHC3 (SHC adaptor protein 3)
- SHC4 (SHC adaptor protein 4)
- SMO (smoothened, frizzled class receptor)
- SNX18 (sorting nexin 18)
- SPRY1 (sprouty RTK signaling antagonist 1)
- SPRY2 (sprouty RTK signaling antagonist 2)
- SPRY3 (sprouty RTK signaling antagonist 3)
- SPRY4 (sprouty RTK signaling antagonist 4)
- USH2A (usherin)
- VANGL2 (VANGL planar cell polarity protein 2)
- WNT1 (Wnt family member 1)
- WNT3 (Wnt family member 3)
- WNT3A (Wnt family member 3A)
- WNT5A (Wnt family member 5A)

Kinase: RYK (receptor like tyrosine kinase)
